parkin-mediated stimulation of mitophagy in response to mitochondrial depolarization (GO:0061734)
Rattus norvegicus, miEAA, GO Annotations indirect mature

microRNAs (1):
rno-miR-503-5p
